positive regulation of mitochondrial fission
Caenorhabditis elegans, Gene Ontology annotations

Any process that increases the rate, frequency or extent of mitochondrial fission. Mitochondrial fission is the division of a mitochondrion within a cell to form two or more separate mitochondrial compartments.

Identifier: GO:0090141
Synonyms: positive regulation of mitochondrial division
Parent terms: is a positive regulation of organelle organization; is a positive regulation of developmental process; is a regulation of mitochondrial fission
Regulates: positively regulates mitochondrial fission
Aspect: biological process
Evidence codes: IBA biological aspect of ancestor; IEA electronic annotation

Genes annotated directly (6):
- exc-14 (RING-type domain-containing protein): involved in, IBA
- F11C1.7 (Mitochondrial fission factor): involved in, IEA
- mff-1 (Mitochondrial fission factor): involved in, IEA
- mff-2 (Mitochondrial fission factor): involved in, IEA
- pgam-5 (Serine/threonine-protein phosphatase Pgam5, mitochondrial): involved in, IBA
- pink-1 (Serine/threonine-protein kinase pink-1, mitochondrial): involved in, IBA
